GO term: rRNA acetylation involved in maturation of SSU-rRNA
Species: Candida dubliniensis CD36
Database: Gene Ontology annotations
Description: Any rRNA acetylation that is involved in maturation of SSU-rRNA.
Identifier: GO:1904812
Synonyms: rRNA acetylation involved in SSU-rRNA maturation
Parent terms: is a rRNA acetylation; part of maturation of SSU-rRNA
Aspect: biological process
Evidence codes: IEA electronic annotation

Genes annotated directly (1):
- CD36_29570 (ribosome biosynthesis protein): acts upstream of or within, IEA
